Organism: Homo sapiens
Source: miEAA, miRPathDB GO Molecular function mature

microRNAs (37):
hsa-miR-877-3p, hsa-miR-331-3p, hsa-miR-215-5p, hsa-miR-324-5p, hsa-miR-4278, hsa-miR-1-3p, hsa-miR-100-5p, hsa-let-7c-3p, hsa-miR-744-5p, hsa-miR-203a-3p, hsa-miR-155-3p, hsa-miR-663a, hsa-miR-186-5p, hsa-miR-208b-3p, hsa-miR-18a-5p, hsa-miR-92a-3p, hsa-miR-16-5p, hsa-miR-193b-3p, hsa-miR-324-3p, hsa-miR-200b-3p, hsa-miR-214-3p, hsa-let-7b-5p, hsa-miR-31-5p, hsa-miR-99a-5p, hsa-miR-200c-3p,
hsa-miR-21-5p, hsa-miR-199a-5p, hsa-miR-1296-5p, hsa-miR-3692-3p, hsa-miR-192-5p, hsa-miR-208a-3p, hsa-miR-126-3p, hsa-miR-221-3p, hsa-miR-615-3p, hsa-miR-19a-3p, hsa-miR-2909, hsa-miR-93-3p

microRNA set: nucleoside-triphosphatase activity
